Organism: Saccharomyces cerevisiae S288C
Source: Saccharomyces Genome Database phenotype annotations

Genes whose perturbation gives this phenotype (5):
- MPC1 (pyruvate transporter MPC1): null, classical genetics PMID:22628558
- MPC2 (mitochondrial pyruvate carrier): null, classical genetics PMID:22628558
- THI2 (Thi2p): null, classical genetics PMID:22674684
- THI3 (branched-chain-2-oxoacid decarboxylase THI3): null, classical genetics PMID:22674684
- VID24 (glucose-induced degradation complex subunit VID24): null, homozygous diploid, increased concentration of pyruvate in the supernatant PMID:32248437

Phenotype: chemical compound accumulation: increased (pyruvate)
Parent terms: is a chemical compound accumulation: increased
